Organism: Mus musculus
Source: Mouse Genome Informatics, Mammalian Phenotype annotations of single-gene genotypes

Genes whose perturbation gives this phenotype (28):
- Trp63 (transformation related protein 63): Trp63<tm1Fmc>/Trp63<+> PMID:15837625
- Cdkn2a (cyclin dependent kinase inhibitor 2A): Cdkn2a<tm1Cjs>/Cdkn2a<tm1Cjs> PMID:15314658; Cdkn2a<tm1Rdp>/Cdkn2a<tm1Rdp> PMID:11551927
- Tusc2 (tumor suppressor 2, mitochondrial calcium regulator): Tusc2<tm1Avi>/Tusc2<tm1Avi> PMID:17318811
- Pold1 (polymerase (DNA directed), delta 1, catalytic subunit): Pold1<tm1Bdp>/Pold1<tm1Bdp> PMID:11385474
- Rgsc814: Rgsc814/Rgsc814<+>
- Trim62 (tripartite motif-containing 62): Trim62<tm1Akil>/Trim62<tm1Akil> PMID:23838884
- Msh2 (mutS homolog 2): Msh2<tm1Whl>/Msh2<tm1Whl> PMID:12234974
- Rgsc682: Rgsc682/Rgsc682<+>
- Trp53bp2 (transformation related protein 53 binding protein 2): Trp53bp2<tm1Xlu>/Trp53bp2<+> PMID:16702401
- Trp53 (transformation related protein 53): Trp53<tm1Tyj>/Trp53<tm1Tyj> PMID:11696456; Trp53<tm1Tyj>/Trp53<+> PMID:11696456; Trp53<tm3.1Tyj>/Trp53<+> PMID:15607980; 2 more
- Polh (polymerase (DNA directed), eta (RAD 30 related)): Polh<tm1.1Rak>/Polh<tm1.1Rak> PMID:16397220
- Ly6a (lymphocyte antigen 6 family member A): Ly6a<tm2(RUNX1)Grau>/Ly6a<+> PMID:15477599
- Ddb2 (damage specific DNA binding protein 2): Ddb2<tm1Vri>/Ddb2<tm1Vri> PMID:16288018; Ddb2<tm1Vri>/Ddb2<+> PMID:16288018
- Aurka (aurora kinase A): Aurka<Gt(XQ0149)Wtsi>/Aurka<+> PMID:18801727
- Mlh1 (mutL homolog 1): Mlh1<tm1Rak>/Mlh1<+> PMID:10096563
- Nkx2-9 (NK2 homeobox 9): Nkx2-9<tm1Jlck>/Nkx2-9<tm1Jlck> PMID:17079460
- Kras (Kras proto-oncogene, GTPase): Kras<tm2Tyj>/Kras<+> PMID:17486075
- Atp2a2 (ATPase, Ca++ transporting, cardiac muscle, slow twitch 2): Atp2a2<tm1Ges>/Atp2a2<+> PMID:11389134
- Tiam1 (T cell lymphoma invasion and metastasis 1): Tiam1<tm1Jgc>/Tiam1<tm1Jgc> PMID:12075356
- Plk1 (polo like kinase 1): Plk1<Gt(RRR358)Byg>/Plk1<+> PMID:18794363
- Met (met proto-oncogene, receptor tyrosine kinase): Met<tm1Gvw>/Met<+> PMID:15557554; Met<tm4Gvw>/Met<+> PMID:19567831
- Cdkn1a (cyclin dependent kinase inhibitor 1A): Cdkn1a<tm1Tyj>/Cdkn1a<tm1Tyj> PMID:11551927
- Atp2c1 (ATPase, Ca++-sequestering): Atp2c1<tm1Ges>/Atp2c1<+> PMID:17597066
- Ssbp2 (single-stranded DNA binding protein 2): Ssbp2<tm1Lana>/Ssbp2<tm1Lana> PMID:20348955
- Rgsc1049: Rgsc1049/Rgsc1049<+>
- Hic1 (hypermethylated in cancer 1): Hic1<tm1Sbb>/Hic1<+> PMID:12539045
- Bap1 (Brca1 associated protein 1): Bap1<em1Test>/Bap1<+> PMID:24928783
- Sfn (stratifin): Sfn<Er>/Sfn<+> PMID:2989601

Further genes annotated to more specific terms (3):
- Chuk (conserved helix-loop-helix ubiquitous kinase)
- Rint1 (RAD50 interactor 1)
- Xpa (xeroderma pigmentosum, complementation group A)

Phenotype: increased squamous cell carcinoma incidence
higher than normal incidence of a carcinoma that arises from stratified squamous epithelium that occurs in sites where glandular or columnar epithelium is normally present, such as the skin, esophagus, lungs and cervix
Identifier: MP:0004207
Parent terms: is a increased carcinoma incidence
Child terms with annotated genes: increased skin squamous cell carcinoma incidence (3)
